ABO
Homo sapiens, miEAA, NPInter mature

microRNAs (11):
- hsa-miR-663a
- hsa-miR-1228-3p
- hsa-miR-149-3p
- hsa-miR-2117
- hsa-miR-599
- hsa-miR-511-5p
- hsa-miR-1908-5p
- hsa-miR-297
- hsa-miR-593-3p
- hsa-miR-380-3p
- hsa-miR-1293
